Organism: Homo sapiens
Source: Enrichr library DisGeNET
Set type: genes associated with a disease
Resource: https://www.disgenet.org

Genes (43):
NOTCH3, ADRB2, ACE, MIR382, VHL, IGF2, REN, MTOR, PTEN, SERPINF1, FGFR1, SRD5A3, NFKB1, KRAS, SLC2A1, MCL1, FLT4, CTCF, SEC23A, ADRB1, CREBBP, EP300, LAMA2, CD163, ANGPT1,
AKT1, ANG, IL6, UBASH3B, FLT1, VEGFA, CASP3, KDR, ANXA6, C1GALT1C1, GNAQ, TP53, CCL2, PECAM1, JAG1, CTCFL, ECSCR, RASA1

Set: Strawberry nevus of skin
